GOBP_PYRUVATE_METABOLIC_PROCESS
Homo sapiens, MSigDB 2026.2.Hs, GO biological process

pyruvate metabolic process

Exact source: GO:0006090

Members (111):
HK1, PRKAG2, FOXK1, PGK2, ENO1, HK3, ALDOA, PPARA, DLAT, VDAC1, PCK2, ARL2, ACTN3, GPI, PSEN1, FLCN, LDHB, FOXK2, PDPR, PPP2CA, PKM, LDHA, PRKAA2, SLC2A6, TPK1,
LDHAL6B, LDHAL6A, HKDC1, SRC, PDHB, PGAM4, TRIM63, FBP1, ENO3, SRR, MLXIPL, PGK1, ENO4, PKLR, PGM1, APP, MLST8, ALDOC, ALDOB, HOGA1, HDAC4, ENO2, PGAM1, PDK4, NUPR1,
PFKP, GCKR, EP300, CBFA2T3, SLC16A1, PDHA2, SDS, PDHA1, JMJD8, PRXL2C, NCOR1, ARNT, SIRT6, PDK1, ME3, ZBTB20, PFKFB3, SLC16A3, TPI1, INSR, UCHL1, ADPGK, PRKACA, STING1, PDK3,
SIRT4, BCKDK, IFNG, PFKFB2, HK2, GIT1, PFKFB4, MIR210, GAPDHS, ZBTB7A, SLC4A4, PRKAG3, PFKFB1, PRKAA1, PGAM2, EIF6, OGT, HIF1A, PDK2, GCK, RPTOR, PRKAG1, PDHX, TIGAR, INS,
LDHC, PFKL, GAPDH, PDP1, PFKM, DLD, P2RX7, UCP2, MTOR, BPGM, IGF1
